# PADI2

Organism: Homo sapiens
Source: miEAA, NPInter mature

microRNAs (41):
hsa-miR-124-3p, hsa-miR-1253, hsa-miR-125a-3p, hsa-miR-125b-1-3p, hsa-miR-125b-2-3p, hsa-miR-1286, hsa-miR-1302, hsa-miR-135b-3p, hsa-miR-187-3p, hsa-miR-1911-3p, hsa-miR-214-3p, hsa-miR-31-3p, hsa-miR-3127-5p, hsa-miR-3128, hsa-miR-3134, hsa-miR-3150a-3p, hsa-miR-3173-3p, hsa-miR-3175, hsa-miR-3201, hsa-miR-342-3p, hsa-miR-373-3p, hsa-miR-377-3p, hsa-miR-4291, hsa-miR-4319, hsa-miR-4320,
hsa-miR-490-3p, hsa-miR-493-3p, hsa-miR-509-3-5p, hsa-miR-509-3p, hsa-miR-513a-3p, hsa-miR-513b-5p, hsa-miR-518c-3p, hsa-miR-548v, hsa-miR-599, hsa-miR-608, hsa-miR-619-3p, hsa-miR-629-3p, hsa-miR-647, hsa-miR-7-2-3p, hsa-miR-761, hsa-miR-939-5p
